hereditary neuropathy with liability to pressure palsies
Homo sapiens, Rat Genome Database disease ontology annotations

A neuropathy characterized by autosomal dominant inheritance of peroneal muscle weakness, peripheral neuropathy, hyporeflexia, tomacula, segmental demyelination/remyelination, decreased motor nerve conduction that has material basis in deletion or point mutation of the PMP22 gene on chromosome 17p12.

Identifier: DOID:0060843
Synonyms: compression neuropathy; current pressure-sensitive neuropathy; familial pressure sensitive neuropathy; familial recurrent polyneuropathy; hereditary liability to pressure palsies; hereditary neuropathy with liability to pressure palsy
Parent terms: is a autosomal dominant disease; is a arthrogryposis multiplex congenita; is a motor peripheral neuropathy
Evidence codes: EXP inferred from experiment; IAGP association of genotype and phenotype; ISS sequence or structural similarity

Genes annotated directly (2):
- LMNA (lamin A/C): IAGP from ClinVar PMID:16288874
- PMP22 (peripheral myelin protein 22): EXP from CTD; IAGP from ClinVar; IAGP from OMIM; 11 more
